Other disorders of metabolism
Homo sapiens, Enrichr library PheWeb 2019

Set type: genes mapped to variants associated with a trait
Resource: http://pheweb.sph.umich.edu/

Genes (29):
ADAD1, ADARB1, ADGB, AL355390.1, ASB3, BLTP1, CDH13, DELE1, EID2, EIF2B5, FOXL1, GPR75-ASB3, HNMT, HPS4, HSPBAP1, IL2, IL21, IRX4, MSX2, RAB32, SCUBE1, SHISA6, SLC49A4, SLN, SMOX,
THPO, TMEM132D, TMEM135, TWIST2
